Transcription factor: SEBOX (SEBOX homeobox)
Species: Homo sapiens
Database: ChEA3 tissue library, prostate
Content: genes co-expressed with the factor in samples of this tissue

Co-expressed genes (300):
RP11-411G7.2, PRDX2P1, MRPS21P7, ZMYND19P1, RP11-1094M14.8, KRT17P8, RP11-177N22.2, TRAJ30, ZNF415P1, MYF6, RP11-123C21.1, RP11-753B7.2, MTCO3P24, CD300LB, UBA52P8, SAMD11P1, RP11-82O19.2, GRAPL, TRAJ38, SNRPCP5, HTR1DP1, RP11-647O20.1, AC005730.2, MED28P6, TRAJ40,
RP11-927P21.12, GEMIN8P2, CYCSP40, RP11-356I18.1, RP11-17E4.1, PRR13P3, CTA-331F8.1, RP11-573M3.3, ELOA2, CIAPIN1P, MTND3P1, TVP23CP2, RP11-216P6.2, NME1P1, RP11-123C5.5, TRAJ45, OR10D1P, RP11-49G2.4, RP11-545M17.2, HNRNPA3P11, AC002553.4, RP5-1163L11.2, RP11-57A19.6, CTD-3193K9.1, AC087163.2,
TRAJ27, EIF4BP5, RP11-99E15.3, RP11-8H2.1, DPRXP3, PRH2, GS1-531I17.2, RP11-158M2.6, RP11-330L19.2, RP11-192M23.1, RGS17P1, RP11-3K24.2, RP11-526I8.2, PLET1, RP11-798G7.4, RP11-2A1.1, HMGB3P4, DNM1P38, SLC35G6, REREP1Y, RP11-180P8.4, RP13-638C3.6, RP11-170L3.4, CLEC10A, RP11-345J4.6,
SH3GL1P2, RPL35AP32, SMARCE1P1, MTND6P33, TPRKBP2, RPL7AP3, MTND2P17, TRAJ32, OR2AG1, NPM1P30, AC002400.1, RP11-556O9.3, RP11-434C1.5, CLEC18B, GS1-388B5.6, TRAJ21, RP11-266L9.3, RP11-417N10.3, DDI1, KCTD4, MARK3P1, ADGRG5, PTGDR, RP11-242D8.3, RP11-417N10.5,
OR3A5P, PTPN2P1, RP11-602M11.4, MTCO2P15, NDUFB8P2, GTF3AP2, TYRO3P, CLECL1, RP4-631H13.5, RP11-43D4.2, KYNUP3, RP11-807E13.3, RP11-49K24.9, OR56B1, FAM24A, RP11-295B17.6, KNOP1P2, RP11-972L6.2, RP11-269G24.7, TRAJ37, TRAJ35, RP11-109N23.1, RP11-1053O12.1, CCL4L2, TBC1D3P5,
NDUFB4P3, RP11-129G17.2, TRAJ16, CCR7, OR3A4P, HNRNPA1P45, RPS3P7, RPL36P19, RP11-775A1.2, ARF1P2, IGHVIII-76-1, RP11-1H8.1, CDH20, DPRXP4, RP5-1073F15.1, RP11-268I9.1, IGBP1P1, RP11-493E3.1, CTD-2313J17.3, PTCHD3, RP11-14N4.1, RP11-463M16.5, CTC-421K24.1, CYP4A44P, RP11-627K11.3,
DEFB108C, RP5-867C24.1, RP11-49K24.5, TRAJ18, FBXL9P, DRC2, RP11-725G5.3, PDIA3P2, RP11-616K22.1, CCL4, RP11-677M14.6, RP11-15D14.2, RP1-267D11.1, HIF1AP1, RP11-188P8.3, AL355480.1, RP11-809H16.3, CLEC18C, RP11-613C6.4, RP11-708L7.7, RP11-288K12.1, SRSF10P1, ENPP7P5, RP11-3K24.3, PTTG1P1,
OR7A19P, RP11-927P21.6, GOLGA8IP, RP11-434D2.10, RP11-210K20.6, SH3GL1P1, FAM186B, CACNG1, PPP1R26P1, CUX2P1, RP11-452D12.1, RPL39P29, CD300C, SRMP2, TRAV26-1, AGRP, SERPINE4P, GAPDHP61, BLZF2P, FAM106C, RP11-120K18.3, NXPE2P1, RP11-478C6.4, RP11-71C5.2, RLIMP1,
SLC10A2, RP11-428I12.1, RPS29P22, MTCO3P15, TRAV12-2, C17orf78, APOBR, OR10A6, TMF1P1, LRRC74A, CTB-55P19.1, RP11-290D2.5, RP11-667M19.9, RP11-573M3.4, FKBP1AP2, PABPN1L, COX6B1P2, UBE2CP1, RP11-995C19.2, RP11-115P21.1, RPS20P31, RP11-670E13.3, GSTP1P1, RP11-793H13.12, HSBP1P1,
ARL2BPP3, AC139085.2, COX6CP11, TRAJ7, RPL21P5, RP11-831F12.3, RP11-306K13.1, RP11-173A8.2, RP11-176H8.3, CLEC9A, CCL3, TRAJ59, AC009474.2, RP11-640N20.6, PRCD, RP11-110I1.5, RP11-242D8.2, TAS2R63P, GS1-531I17.3, NUTM2E, RP11-408I18.9, TRAJ5, ALOX12P1, PMFBP1, RP4-816N1.8,
OR2T3, RP11-75L1.2, CRYBA1, MLECP1, FOXO3B, RP11-19G24.2, RP11-561C5.1, CLEC12A, TRAJ51, TSHR, TRAV8-2, ACTR3BP4, RNF113B, KLRB1, SLC25A15P3, RP11-271K11.5, RP11-934B9.3, RP11-493G17.4, TRAJ43, TRAJ12, SMTNL1, ARL2BPP8, RPL7P46, ASB9P1, RP11-436M15.1,
AP000925.2, TRAV20, RP3-481F12.1, RP11-271K11.6, MORF4L1P4, RP11-720N19.1, CACNA2D4, ASNSP6, CYCSP38, SLC10A1, AP000889.1, SLC25A3P2, RP11-1042B17.2, RP11-813P10.1, PSTPIP1, DDX18P5, RPL21P123, RP11-368J21.4, SNRPGP18, RP11-713H12.2, RP11-956A19.1, IGHV3-79, RP11-417P24.1, RP11-20I6.1, CDHR5
